# embryonic stem line Bruce4 p13

Organism: Mus musculus
Source: Enrichr library Mouse Gene Atlas
Set type: genes expressed above or below average in a tissue or tissue sample
Resource: http://biogps.org/downloads/

Genes (875):
Pim3, Zfp473, U2af1, Prtg, Zfp59, Kif2c, Rpa2, Polr1b, Zfp296, Polr1e, Ngrn, Ddx27, Dhx35, Msantd3, Gm9802, Taf5l, Rbm19, Cwf19l1, Usp17la, Gpn1, Gfer, Dppa4, Wdr5, Mettl16, Zmynd19, Rnf220,
Uggt1, Gins4, Anxa2, Rnf228, Psme3ip1, Elp1, Pdcd2l, C1qbp, Nfatc2ip, Utp20, Dusp12, Pias2, Mrpl18, Hells, Lysmd2, Noc4l, 7630403G23Rik, Exosc6, Actl6a, Zfp268, 1110028F18Rik, Wrap53, Polr2c, Zfp644, Manba,
Notch4, Sox3, Ccne1, Rcor2, Lsg1, Taf8, Zfp532, Bmf, Mcm5, Clpp, Msgn1, Set, Cenpt, Fgf4, Rbm17, GM4250, Dtwd2, Rabif, Shroom3, Hic2, Fbrsl1, Espl1, Spry4, Anapc10, Tdg,
Mtm1, Hspa4, Gm12264, Ears2, Dnmt3b, Kif18a, Sall4, Setd6, 2410087M07Rik, Rcc2, Uck2, Psmg1, Syt6, Utp6, Lmtk3, LOC100502665, Brca1, Kifc1, Prmt5, D10ERTD584E, C77370, Rsl24d1, Sinhcaf, Sntb2, Igk-V1,
Trmt11, Dhx8, Snrnp200, Mcm3ap, Ruvbl1, Snrpa, Ddx18, C130036L24Rik, Melk, Kat7, Rbm8a, E2f3, Glipr1, Ints5, Epop, Nat10, 1700018M17Rik, Polr2e, Nol9, Ilf2, Nup133, Ttk, Nr0b1, Zfp979, Dact3,
Dhx16, Hsf2bp, Rrp15, Prdm14, Adat2, Tcof1, Triml1, Nr5a1, Smpd4, 1700021N20Rik, Tdh, Thoc3, Gli2, Nt5c3b, Zfp982, Asxl1, Atf7ip2, 4930568G15Rik, Zc3hc1, 2810449G22Rik, Nutf2, Nol11, Zscan4a, Gpr135, Mcm6,
Topors, 1700111E14Rik, Il17d, Gm1070, Zfp352, Plk1, Avpi1, Fgf20, AU021871, Emc8, Fbxw9, Zbtb8a, Tarbp2, Zfp850, Rybp, Etv4, Ddx10, Lefty2, Acp6, Atg101, Dcbld1, Cenpm, Sohlh1, Lyrm1, Ppp2r2d,
D15Ertd55e, Rif1, Ppard, Ash2l, Hoxb1, Exoc3l, Ddx11, Dis3, Mcm3, Coprs, 4933404M09Rik, Tex10, Chek1, Rrn3, Arhgef17, Taf1d, Jam2, Gpatch4, Atg14, Tcl1, Ptges3l, Rnf138, 2500002B13Rik, Pou5f1, Nufip1,
Alyreffm10, Fgd1, Cphx1, Zcchc10, Cd82, Med4, Ddx39a, Trim24, Nip7, Tcta, Krr1, Nop14, Dnd1, Fbxo15, Wdr43, Crnkl1, Spred2, Sae1, Shprh, Polr2i, Edc4, Polr3b, Smu1, Pym1, Zfp428,
Gnasas1, Tubb2a-ps2, Timcc, Pip5k1bos, Aen, 4930448K20Rik, Psmc4, Gm11544, Supv3l1, Get3, Pramel7, LOC639910, Avpr1b, Bnip2, Kif22, Gm8479, Api5, Ccdc9, Tmc1, Mybl2, Pfdn6, Tgif2, Fzd5, Kat6b, Pkp2,
Cpq, Zswim1, Ndufab1, Usp7, Lama3, Zfp229, Eif4a3, Zbtb8os, Crxos, Smarca5, Hmces, Cntfr, Snrnp40, Ccdc124, Urb2, Nsun2, Mphosph10, Utf1, Cul2, Cfap20dc, Gab1, Ddx49, Irgq, Zfp423, Gemin5,
Dtymk, Chtf18, Orc2, Gpn3, Ccdc106, Ubr7, Bard1, Esrrb, Rad51, Zfp819, Sost, 2410137M14Rik, Mpp3, GM3620, Defa3, Nasp, Zfp64, Pnpla6, Tmem231, Wdr74, BC080696, Nifk, Ppan, Taf7, Zng1,
Tsix, N4bp1, Nrf1, Pidd1, Cul4b, Slc7a3, Foxo1, Mre11a, Igf2bp1, Mymx, Upp1, Msh6, Zmym1, Bccip, Sh2d4b, Snrpa1, Ptgdr2, Adat1, Hoxa11os, Fdps, AA645497, Dtd2, Suv39h2, Eed, Lhfpl4,
Rpp40, Rpusd2, Gm6787, Rpa1, Morf4l1, Polr2f, Mtag2, Pop1, Miga2, Cse1l, Ino80e, Zfand3, Tada2a, Gemin4, Zbtb45, Heatr1, Yes1, AW552889, Igdcc3, Rnps1, Mix23, Slu7, Rfwd3, LOC100303645, Fgf5,
Chchd2l2, Mettl5, Fubp1, H2ax, Wtip, 5830410O09RIK, Rbm48, Sftpc, Rpp25, Rsl1d1, Rpl7l1, Etf1, Erf, Brix1, Nup93, 4932412D23Rik, Akt1, Mphosph6, Tsen2, Ints11, Zfp57, Nudc, Dpy30, 4930435F05Rik, Mageb16, Fubp3,
Morc1, Pou4f2, Ddx46, Cripto, Fiz1, Nmd3, Edrf1, Nop58, C87122, Patl2, 4930429L21Rik, Peg3, X99384, AI835735, Mcm10, Sf3a3, Pno1, Anks1b, Nle1, Dph1, L1td1, Ruvbl2, 4930448N21Rik, Sf3a1, Sox2,
Rbm25, Cbfa2t2, Atmin, St13, Gipc3, Bysl, C330024D21Rik, Tsr1, Eprn, Mtf2, Ap3s2, Lhx5, Kcnd2, Pcid2, Lima1, Gabpa, 1810012K16Rik, Iws1, Nudt21, Taf6l, Nufip2, Cdyl2, Phf20, Snhg7, Eif2d,
Ighmbp2, Chchd4, Eif4ebp2, C130073F10Rik, Pum3, Creb3, Rbmxl1, Hmmr, Ticrr, 1700054K19Rik, Zfp568, BC052688, Cacybp, Arid5b, 4930564D02Rik, Apela, Hikeshi, Kbtbd8, Orc1, Rad23b, Hat1, Nop2, Adh5, Snord116, Sgo2a,
Rest, Trip13, Senp3, Ing1, Jmjd6, Znrd2, Mettl28, Or52b1, Rad1, Dnttip2, Tle4, Fgf15, Eif2b3, Lyg1, Riok2, Chchd5, Rhox13, Smndc1, Gpr62, Zfp219, Hspbap1, Helb, Mrps30, Mrps18b, Smarcc1,
Cdca5, Ppp1r8, Tnpo3, Mnd1, Slc6a11, Abcf2, Kars1, Zbtb10, Eif2s2, Thoc1, Lin28a, Shq1, Shmt1, Sult6b1, Bola2, Snu13, Cdc5l, Sigmar1, Zcchc3, AF067061, Pif1, Slc9b1, Leo1, Smyd5, Trp73,
Stip1, Dnajc11, Cxxc4, Nolc1, Smarcad1, Hus1, AU016916, Rfx2, Kif14, Jade1, Abt1, Wdr77, Khdc3, Mak16, Zfp936, Jarid2, Ftsj3, Trim28, Sin3a, Fastkd1, Dohh, Nop10, Nkx2-9, Bag4, Polr1c,
Ajm1, Rnmt, Tipin, Map6d1, Gins1, Nrg2, Znhit3, Dnaaf9, Nubp1, AU022804, Dnah17, Foxd3, Dvl2, 1700045I11Rik, Aqr, Mkrn1, Zfp334, Zfp975, Kif20b, BC027231, Cenps, Rec114, D5Ertd422e, G3bp2, Jund,
Setmar, Dppa5a, 2810408B13Rik, Xaf1, Adnp2, Bub1b, Calcoco2, Pycr2, Col26a1, Zc3h18, Sh2b1, Igbp1, Gtpbp3, Rbmxl2, Aurkc, Exo1, Bud13, Mcf2, Impdh2, Gsdmcl2, Dmrt1, Myo10, Heatr5b, Gjc2, Ppil1,
Nup98, Uba2, Cep68, Otud4, Mybbp1a, Cox10, AU018091, Gbx2, Platr10, Coa7, Ooep, Phc1, Snhg3, Aasdhppt, Zfp42, Nelfa, Etv5, Psrc1, Cfdp1, BC019943, Zmynd8, Dkc1, Wdr75, Apex1, Cox11,
Haus2, Ccnb1ip1, Afdn, Gdf3, Snapc3, Ankrd17, Brd8, Gnl3, Fgf17, Zic3, Plcg1, Dars2, Egfr, Thap11, C030013E06Rik, Tango6, Nob1, Exosc4, Mtcl1, Rrp12, Rps4l, Txlng, Vax1, Traip, Nup43,
Eif4e2, Cenph, Zfp518b, Cracd, Seh1l, Krt42, Lgals6, Trim6, Lsm3, Mzf1, Zfp142, Lemd3, Ighm, Ccnf, Mrpl45, Nvl, Tubgcp5, Dhodh, Nlrp9a, Satb1, 4930566F21Rik, Timm8a1, Gjc1, 4833410I11Rik, Bcat2,
Morc3, Rbl1, Sox1, Mms22l, Zfp141, Orc5, Tbc1d12, Gadd45gip1, Luc7l, Rrp1b, Polr2d, Grwd1, Zscan10, Oip5, Noc3l, Mrps31, LOC100504708, Accsl, 3010003L21Rik, Mgat3, Dppa2, Enox1, Phb1, Ewsr1, Anapc7,
Exosc3, Mreg, Mrpl21, Rps4x, Ptgis, Esf1, Tyw3, Tcf15, Fbxw23, Eif3l, Efcab15, Lmnb1, C79407, Sac3d1, Frg1, Gtf3c3, Prr23a3, Samd11, Fuz, Ska3, Mrps5, 5730507C01Rik, Tfpt, Zscan21, Kdm1a,
Prmt7, Arhgap20os, Cer1, Pprc1, Nthl1, T, Wdr33, Slc32a1, Cct6a, Trp53, C530030P08Rik, Champ1, Nucleolin, Sox12, Hoxa1, Ctu2, Utp4, Dennd2c, Dctpp1, Kdm2a, Kdm3a, 2410006F04Rik, Rpusd3, Nup37, Dph7, Gatad2a,
Farsa, Rdm1, Pelp1, Insyn1, Etaa1, Terf1, Sart3, Sub1, Vdac1, Hspa12a, BC055324, Rfc5, Xrcc5, Supt16, Ubtd1, Klhl11, Eme1, Srm, Ppih, Cdt1, SIP1, Prorp, Cdc50c, Pms1, Mrpl47,
1700066C05Rik, Tmem39a, Mrpl40, Eras, Hsd17b14, Gm9564, Tjp2, Mrpl15, Gtf2h3, Parp1, Nacc1, BC002230, Dhx9, Rarg, Sall1, Pigl, Tcerg1, Rhebl1, Psmd11, Mrpl46, Msh2, Zfp280b, Tigar, Urb1, Sirt1,
C77631, Tdrd12, 2010320O07Rik, Clns1a, Ccnb1, Tex19.1, Dhx38, Zbtb44, Mideas, Tomm40, Pdcd11, Zfp33b, Trap1a, Prpf4, Ciapin1, Fbxo22, Tmeff1, Spr, Sgo1, Med19, Mcph1, Pes1, Adgra3, BC088983, Ercc6l,
Nodal, Trh, Lama1, Ddx56, Tet1, Sh3rf3, Otud7a, L3mbtl2, Hnrnpc, Ppp1r36dn, Pwp1, Naf1, Ppp2r2a, Sarnp, Dbx1, Riok3, Eda2r, Rpap1, Lars2, Cdc20, Rcc1, Zfp689, Rtel1, Selenoh, Hps3,
Tbc1d14, Gtse1, Ubtfl1, Eif1ad8, Stra8, Ctbp2, Nr3c1, Ptcd3, Rpf1, Ilf3, Rrp9, Mdk, Utp23, Ing5, Pak1ip1, Slc2a3, BC023969, Srfbp1, D1Ertd448e, Xpo4, Rnf17, Ppat, Fsaf1, Lcn3, Kdm5b,
Nfyb, Elac2, Foxn4, Polr2h, Gart, Srbd1, Nup160, Wdr46, Prmt1, Cmss1, Trim71, Nsun5, Tiam2, Nanog, Pramel6, 1700072H12Rik, Entpd7, Nhp2, Tbl3, Ccr10, Wdr18, Ubox5
